Organism: Homo sapiens
Source: Enrichr library Rummagene transcription factors
Set type: gene sets mined from supplementary tables of open-access papers
Resource: https://rummagene.com/

Genes (20):
POLR1H, ZNF267, ZNF521, ZNF574, ZNF585A, ZNF585B, ZNF608, ZNF638, ZNF653, ZNF655, ZNF780A, ZNF791, ZNF8, ZNF800, ZNF836, ZNF841, ZNF853, ZNF880, ZPR1, ZSWIM8

Gene set: PMC9724253-12920 2022 1407 MOESM1 ESM.pdf-198-ZNF506 ZNF506
Study: PMC9724253
